# HOXA3 (homeobox A3)

Organism: Homo sapiens
Source: ChEA3 tissue library, brain
Content: genes co-expressed with the factor in samples of this tissue

Co-expressed genes (300):
HOXB5, LRRC30, RP1-281E18.1, ELOCP20, ISL1, RP11-339D20.1, HOXA5, RBP1, HOXC5, HOXB3, AC009977.1, BSPH1, SKAP2, GOLGA2P4, HOXA1, HOXA4, RP11-627K11.5, OFD1P11Y, AC007967.3, AC007742.3, ELOCP26, HOXB4, RP11-802H3.1, KB-1582A10.2, TRBJ1-2,
RP11-529A4.16, AC107081.1, RP11-215H18.5, AC018880.2, STMN2, RP11-160C18.5, RP11-775L16.1, HOXB2, NELL1, UBDP1, DUXAP3, SLC35G4, TMSB10P1, SOCS5P1, RP11-380I10.2, RP11-216M21.9, RP11-517B11.6, RP11-402P6.5, RP1-298M8.1, RP11-174C7.1, ANP32BP2, RP5-1012F16.2, IL38, AL355480.3, RP3-357I16.1,
MTND4P7, RP11-547L9.1, SLIT2, RP11-463C14.1, JPT1, ACTG1P23, PAFAH1B3, GAPDHP34, ONECUT2, DAP3P1, H3-3A, MLLT3, MLLT11, RP11-529A4.5, RP11-529A4.15, TMSB10P2, RP1-106C24.1, ONECUT1, HOXC4, AP000648.3, MEIS1, TRAV30, RP11-466C23.5, RPS13, AC011431.1,
RP11-421H10.2, RP11-726G23.8, RP11-511B7.1, HOXB6, RPS6P23, NREP, RP11-1217F2.9, CTBP2P1, OR2H1, RP5-884C9.3, UBL5P1, KRTAP6-2, ACE3P, PF4, RAC1P7, MOB1AP2, AC092578.1, ZNF90P2, DCX, MCMDC2, SLC5A7, AC074338.5, AC008834.2, RPL11, CRABP2,
OR6C75, PPP1R14C, RCOR2, RP11-55C6.1, CD24, RP11-46B11.2, RP11-440E5.1, GTF2IP6, RPL32, HOXD3, MEX3A, RP11-331H2.3, IGDCC3, HOXD1, RPL36, RPL24, ATP5PO, CTB-63M22.1, PCBP2, VN1R10P, RP11-476J6.1, RP11-368E13.1, LRRC75A, IGF2BP1, ATP6V1G1,
DEFA9P, RP11-13L2.1, NACA, MACROH2A2, RP11-452G18.2, RP11-688D15.1, AC016739.2, AC008914.1, RP11-439K3.4, RP11-874G11.1, EEF1B2, HIGD1AP5, RANP9, MEIS2, RP11-314A20.1, RPS21, RP11-662I13.1, DYNLT1, RP11-450H5.3, RUNX1T1, LL0XNC01-37G1.2, RP11-307O1.1, AC008641.1, MNX1, CSTP1,
RP11-621K7.1, RACK1, RP11-46P12.1, ENSAP3, RP1-107N3.2, RP11-12D5.3, AP001331.1, TMSB4XP1, KRTAP19-3, RP11-170L3.2, AC087392.1, RPL38, CYP2A7P1, FAM110A, CTB-79E8.3, CBX1, AC073850.6, AC006022.4, OR6C69P, EEF1A1P40, RP11-369K17.2, RP11-338I24.1, OR56A7P, AC024060.1, RPL10,
PCDHB2, CTD-2314B22.2, CHEK2P5, MTCO3P46, RP11-160C18.4, IGKV2-29, MTND4LP21, RPL39P31, RP11-138A23.1, BUB1P1, RP11-393K12.4, IGHVII-31-1, MTATP6P30, RP11-541H12.1, RP1-15D7.1, MTND5P34, FCF1P9, RP13-24G8.2, RP11-146P2.1, AC074033.1, NPAP1P7, CSTP2, RP11-63N3.2, DUX4L10, DUX4L11,
DUX4L14, DUX4L15, RP11-536C10.21, CYB5AP5, RP11-265D20.1, OR7H2P, CTD-2151L9.2, RP11-73B8.3, KRTAP13-3, AC017019.1, B3GNTL1P2, RP11-960H2.1, SNRPCP18, OR2AQ1P, UGT1A13P, RP11-213L8.1, RP11-643A5.1, OR4A5, RP3-354N19.1, RP11-362M19.1, DEFB110, SNRPGP16, CYP46A4P, DEFB128, RP11-38O23.7,
IGHV3OR16-6, IGKV6D-41, MAGEB5, RP11-499P1.1, RP11-317O24.3, RPL35AP12, FTLP18, RPL7AP13, RP11-140C18.2, RP11-647P12.2, AC015818.6, MREGP1, RP11-512N21.1, XGY1, RP1-93L7.4, RPLP0P2, CTD-2331H12.9, MTND3P20, SNRPGP19, OR2A41P, KRTAP23-1, RP11-485B17.3, MTCYBP8, RP1-232L24.5, RPL12P46,
GU182343.7, RP11-357E16.1, MRPS6P4, RP11-790I12.3, RP13-34L8.8, RP11-552J9.13, RP11-111E14.2, CYP2C60P, ELOCP15, ELOCP8, REXO1L5P, RP5-1014O16.9, IGHV1-12, RPL34P29, IGHV1-68, IGLV3-6, AC006445.1, SNRPGP7, RP5-891H21.1, AC010184.1, AC005042.1, AC006499.9, AC008622.1, AC010518.2, AC011380.1,
AC012363.1, AC016734.1, AC022210.1, AC026449.1, AC055866.1, AC063956.1, AC063956.2, AC069499.1, AC073130.2, AC098784.1, AC104581.1, AC105009.1, AL135842.1, AL138751.1, AL158839.1, AL162426.1, AL356135.1, AP001888.1, CH17-184J24.5, CR759815.1, CR847794.1, CT476828.15, CT476828.7, CT476828.8, GU182339.12
